type 2 vasoactive intestinal polypeptide receptor binding
Rattus norvegicus, Gene Ontology annotations

Binding to a type 2 vasoactive intestinal polypeptide receptor.

Identifier: GO:0031892
Synonyms: type 3 PACAP receptor binding
Parent terms: is a vasoactive intestinal polypeptide receptor binding
Aspect: molecular function
Evidence codes: ISO sequence orthology; ISS sequence or structural similarity

Genes annotated directly (2):
- Adcyap1 (adenylate cyclase activating polypeptide 1): enables, ISS; ISO
- Vip (vasoactive intestinal peptide): enables, ISO
